Organism: Drosophila melanogaster
Source: Gene Ontology annotations
Aspect: cellular component
Evidence codes: IBA biological aspect of ancestor; IDA direct assay; IEA electronic annotation; IMP mutant phenotype; IPI physical interaction; ISM sequence model; ISS sequence or structural similarity

Genes annotated directly (15):
- Cks85A (Cyclin-dependent kinase subunit 85A): part of, IDA PMID:21827746; IBA
- Cul6 (Cullin 6): part of, ISS; IBA
- Cul1 (Cullin 1): part of, IDA PMID:11500045; IPI PMID:11500045; IDA PMID:17925225; IDA PMID:18698375; 7 more
- Fbw5 (F-box and WD repeat domain containing 5): part of, IEA; ISM
- Skp2 (S-phase kinase-associated protein 2): part of, IDA PMID:21827746; IBA; ISM
- Fsn (F-box synaptic protein): part of, IDA PMID:20123973; IBA; ISM; IEA
- fsd (fates-shifted): part of, IPI with SkpA PMID:21170036; IBA; ISM
- SkpA (SKP1-related A): part of, IDA PMID:11500045; IPI PMID:11500045; IDA PMID:17925225; IDA PMID:21827746; 5 more
- Fbl6 (F-box and leucine-rich repeat protein 6): part of, IEA; IBA; ISM
- slmb (supernumerary limbs): part of, IDA PMID:11500045; IPI PMID:11500045; IDA PMID:17925225; IMP PMID:22359584; 5 more
- ntc (nutcracker): part of, IDA PMID:20392747; ISM
- Roc1b (Regulator of cullins 1b): part of, ISS PMID:12062088
- Roc1a (Regulator of cullins 1a): part of, IDA PMID:11500045; IPI PMID:11500045; IDA PMID:12062088; IDA PMID:15331761; 4 more
- Fbxo42 (F-box protein 42): part of, IDA PMID:33382409; IBA; ISM
- Fbxl7 (F-box and leucine-rich repeat protein 7): part of, IPI with Cul1, SkpA PMID:25107277; IBA; ISM

Genes annotated directly: part of, IBA (11):
CG10516, CG14316, CG14891, CG15412, CG3226, CG33969, Cks30A, Cul2, Cul5, gus, SP555

Genes annotated directly: part of, ISM (23):
bard CG11044 CG12520 CG13085 CG13766 CG14937 CG2247 CG30466 CG31633 CG32221 CG34025 CG4911 CG5003 CG7707 CG9316 dmpd FBXO11 FipoQ jet Kdm2 morgue pall Rca1

Genes annotated directly: part of, IBA; ISM (10):
CG11658 CG12402 CG13088 CG32085 CG5961 CG7148 CG8272 CG9003 Fbxl4 Ppa

Genes annotated directly: part of, ISS (6):
- SkpF (SKP1-related F)
- SkpB (SKP1-related B)
- SkpE (SKP1-related E)
- SkpC (SKP1-related C)
- ago (archipelago)
- SkpD (SKP1-related D)

GO term: SCF ubiquitin ligase complex
A ubiquitin ligase complex in which a cullin from the Cul1 subfamily and a RING domain protein form the catalytic core; substrate specificity is conferred by a Skp1 adaptor and an F-box protein. SCF complexes are involved in targeting proteins for degradation by the proteasome. The best characterized complexes are those from yeast and mammals (with core subunits named Cdc53/Cul1, Rbx1/Hrt1/Roc1).
Identifier: GO:0019005
Synonyms: CDL1 complex; CRL1 complex; Cul1-RING ubiquitin ligase complex; cullin-RING ligase 1; SCF complex; Skp1/Cul1/F-box protein complex
Parent terms: is a cullin-RING ubiquitin ligase complex
